in utero embryonic development
Rattus norvegicus, Gene Ontology annotations

The process whose specific outcome is the progression of the embryo in the uterus over time, from formation of the zygote in the oviduct, to birth. An example of this process is found in Mus musculus.

Identifier: GO:0001701
Parent terms: is a chordate embryonic development
Child terms with annotated genes: blastocyst development (148); embryonic placenta development (127)
Aspect: biological process
Evidence codes: IDA direct assay; IEA electronic annotation; IEP expression pattern; IMP mutant phenotype; ISO sequence orthology; ISS sequence or structural similarity

Genes annotated directly (20):
- Upb1 (beta-ureidopropionase 1): involved in, IEP PMID:6870258
- Bap1 (BRCA1 associated deubiquitinase 1): involved in, IEA; ISO
- Myc (MYC proto-oncogene, bHLH transcription factor): involved in, IEP PMID:23077551
- Ncor2 (nuclear receptor co-repressor 2): acts upstream of or within, ISO | involved in, IEA; ISO
- Ifitm5 (interferon induced transmembrane protein 5): involved in, IEA; ISO
- Atp7a (ATPase copper transporting alpha): involved in, IEP PMID:10864443
- Chd7 (chromodomain helicase DNA binding protein 7): acts upstream of or within, ISO | involved in, IEA; ISO
- Nradd (neurotrophin receptor associated death domain): involved in, IEP PMID:12095158
- mt-Nd4 (NADH dehydrogenase 4, mitochondrial): involved in, IEP PMID:17307910
- Flcn (folliculin): acts upstream of or within, ISO | involved in, ISS
- Cubn (cubilin): involved in, IDA PMID:15616221
- Gjb3 (gap junction protein, beta 3): involved in, IEP PMID:9291584
- Arnt2 (aryl hydrocarbon receptor nuclear translocator 2): involved in, IEA; ISO
- H19 (H19 imprinted maternally expressed transcript): involved in, IMP PMID:18778817
- P2ry2 (purinergic receptor P2Y2): involved in, IEP PMID:14517997
- Muc1 (mucin 1, cell surface associated): involved in, IEP PMID:21263748
- Als2 (alsin Rho guanine nucleotide exchange factor ALS2): involved in, IEP PMID:16049005
- Sox8 (SRY-box transcription factor 8): acts upstream of or within, ISO | involved in, ISS
- Dusp3 (dual specificity phosphatase 3): involved in, IDA PMID:18035061
- Foxf1 (forkhead box F1): acts upstream of or within, ISO | involved in, IEA; ISO

Genes annotated directly: involved in, ISO (16):
Atf2, Atf7, Chrd, Cntnap2, Col3a1, Cul4a, Hdac3, Hinfp, Igf2, Mbnl1, Ncor1, Nrbp1, Taf10, Vps54, Zfp568, Zfp84

Genes annotated directly: acts upstream of or within, ISO (330):
Vegfa, Cert1, Bcl2l1, Speg, C5, Gli2, Gdf1, Padi6, Mir25, Stil, Terf2, Pth1r, Ssr2, Ctcf, Btf3, Hba-a2, Rpa1, Epn2, Msx1, Syvn1, Wnt3a, Pcgf2, C6, Sox5, Fkrp,
Ybx3, Maff, Mir92a1, Adamts3, Ccm2, Ccdc93, Fosl1, Erf, Insl3, Epn1, Sall4, Mir93, Gpi, Hsf1, Npat, Ascl2, Pdzk1, Tead4, Tshz3, Adar, Ube2a, Kmt2d, Ell, Chst11, Acvrl1,
Tcf7l2, Tgfbr2, Wnt9b, Pcdha6, Resp18, Usp9x, Pcdha5, Palb2, Xrcc2, Trim28, Jag2, Rbbp6, C19h19orf67, Mybphl, Nodal, Ube2b, Amot, Pcdha11, Man2a1, Pcdha9, Fkbp10, Axin1, Foxc1, Prdm1, Mir20a,
Syf2, Chtop, Fgfr2, Nmt1, B9d1, Cdkn1a, Acvr1b, Cdh1, Tmed2, Keap1, Dhx35, Brk1, Cirsr, Prkcsh, Flvcr1, Sap130, Ednra, Sin3a, Smpd4, Pcnt, Camsap3, Foxa2, Coq7, Ooep, Ankrd11,
Polb, Gabpa, Etnk2, Tanc2, Edn1, Cdk2ap1, Hba-a1, Ar, Gna13, Ccnb2, Runx1, Alkbh1, Bysl, Tent5c, Gata1, Apba1, Ybx1, Mir18a, Myh9, Ptch1, Tab1, Add1, Msh2, Mir92a2, Cpt2,
N4bp2l2, Nsrp1, Mapk8ip3, Ihh, Itgb1, Gli3, Hand1, Srsf1, Sp3, Gata4, Pcdha7, Icmt, Acvr1, Zfp42, Nos3, Zfand5, Pdgfrb, Plod3, Nckap1, Eif2s2, Hes1, Myo1e, Ubr3, Kdm8, Mir106a,
Ctnnb1, Gusb, Ercc2, Mgrn1, Cmip, Smo, Smg9, Slc34a2, Pdgfra, Pcdhac1, Sox10, Hm13, Ythdc1, Nog, Sox6, Maf, Pkd1, Pcdha12, Cr1l, Hes3, Grin2b, Rxrb, Slc39a3, Mrtfb, Mir106b,
Angpt1, C2cd3, Celf4, Cops3, Bmpr1a, Mosmo, Mafg, Dsc3, Eno1, Sp1, Polg2, Rdh10, Grhl2, Adcy9, Lrp1b, Zfp335, Otud7b, Diaph3, Flvcr2, Atp11a, Wdtc1, Slc30a1, Cul3, Cdan1, Megf8,
Nsun2, Tctn1, Cited2, Kif3a, Pcdha13, Zmiz1, Cables2, Ccnb1, Cripto, Slc25a20, Kidins220, Gja1, Pcdhac2, Slc5a7, Tgfb3, Pitpnb, Exoc3l2, Xrcc4, Rpgrip1l, Hsd17b2, Zfpm2, Mtss1, Smad2, Myh6, Pcdha2,
Rcn1, Tmem100, Rad51b, Med1, Cfap206, Ric8a, Klf2, Slit2, Wnt7b, Inpp5k, Dph5, Twist1, Kat2a, Pcdha4, Hand2, Wdr19, Epb41l5, Sox18, Mafb, Nr2f2, Pcdha1, Notch1, Btf3l9, Etv2, Gatad2a,
Pcdha8, Tmem231, Mir19b2, Zbtb18, Eif4e2, Mecom, Hhex, Nlrp5, Sec24c, Ttn, Lig4, Kifbp, Ccnk, Endog, Slc39a1, Prmt1, Smad3, Gna12, Smad4, Mib1, Kdm2a, Prrc2b, Dab2, Mir19a, Plcg1,
Ly6e, Pcdha10, Iws1, Pcdha3, Myh10, Apba2, Ada, Anks6, Rtcb, Gata3, Rnaseh2b, Gdf3, Lman1, Mbd3, Rundc1, Tbx3, Tpm1, Tgfbr1, Tp53, Hcn4, Mgat1, Tie1, Notch2, Apob, Emx1,
Rrn3, Apba3, Chd8, Sp2, Fgfr1, Myb, Unk, Dnaaf2, Gse1, Psph, Dbn1, Klf1, Nxn, Tgfbr3, Bcl2l11, Junb, Rxra, Myo18b, Mir19b1, Smarca4, Pitx2, Heg1, Esrrb, Bmp2, Bmi1,
Gata6, Armc5, Sh3pxd2a, Mir17, Traf6

Genes annotated directly: acts upstream of or within, ISO | involved in, IEA (5):
Inpp5b Kdm6a Ocrl Srf Uty

Genes annotated directly: involved in, ISS; ISO (4):
Adam10, Foxd3, Nbn, Ptprr

Shown not to apply (6):
- Acvr1c (activin A receptor type 1C)
- Egfl8 (EGF-like-domain, multiple 8): involved in, ISS; ISO
- Msh2 : acts upstream of or within, ISO
- Sox18 : acts upstream of or within, ISO
- Tp53 : acts upstream of or within, ISO
- Ube2a : acts upstream of or within, ISO

Further genes annotated to more specific terms (207):
Actl6a, Acvr1c, Adm, Akap3, Akt1, Ankrd7, Arhgdig, Arnt, Asf1b, Asz1, Bcor, Birc6, Bmp5, Bmp7, Bnip2, Bptf, Brca2, Brd4, Capn2, Ccdc62, Ccn1, Ccnb1ip1, Cdk11b, Cdk11bl1, Cdkn1c,
Cdx2, Cdx4, Cebpb, Chek1, Cited1, Cmtm3, Cnot1, Cnot2, Cnot3, Coprs, Cops2, Csf2, Ctr9, Cts7, Cts8, Dad1, Dicer1, Dmbt1, Dnajb6, E2f7, E2f8, Egfr, Egln1, Elf3, Emg1,
Eomes, Epas1, Ervfrd-1, Fbll1, Fbxw8, Furin, Fzd5, G2e3, Gab1, Gata2, Gcm1, Gdf9, Ggnbp2, Gins1, Gins4, Gjb5, Grb2, Grn, Hcfc1, Hectd1, Hey1, Hey2, Hif1a, Hnf1a, Hnf1b,
Hopx, Hormad1, Hs3st6, Hs6st1, Il10, Ints1, Itga4, Kdm4c, Kpna7, Krt19, Krt8, Lats1, Lats2, Lef1, Lif, Llgl2, Lpar6, Map2k1, Mapk1, Matr3, Matr3-ps2, Mdfi, Med21, Mfn2, Mfng,
Mir127, Mxi1, Nasp, Ncapg2, Ncoa1, Ncoa3, Ncoa6, Ndel1, Ndufa2, Necab1, Nek2, Nfe2, Nle1, Nlrp9, Nop2, Npm2, Nr5a2, Nsdhl, Ovol2, Palld, Pbrm1, Pcdh12, Pdgfb, Pelo, Pemt,
Phf6, Plac1, Plcd1, Plcd3, Plg, Plk4, Plpp4, Pnldc1, Pou5f1, Ppp1cc, Ppp4r4, Prdm14, Prickle2, Prpf19, Prss29, Psmc3, Psmc4, Ptpn18, Rbbp8, Rbm46, Rbpj, Rpl7l1, Rrp7a, Rspo3, Rtf1,
Rtl1, Rtn4, Sbds, Senp2, Setd2, Setdb1, Sf3b1, Sf3b6, Skil, Slc25a34, Slc35e2b, Slc8a1, Smarcb1, Smim14, Snai1, Socs3, Sox15, Sox17, Specc1, Spic, Spint1, Spint2, St14, St8sia6, Stk3,
Stk4, Stmn3, Suds3, Supt6h, Suv39h1, Syde1, Taf8, Tbl1xr1, Tet1, Tfap2c, Tfeb, Thoc2, Thoc5, Tjp1, Tm4sf1, Ttpa, Txnrd3, Ubtfl1, Uspl1, Vash1, Vash2, Vcam1, Wdr74, Wnt2, Xab2,
Zbed6, Zfat, Zfp14, Zfp36l1, Zfp830, Zp3, Zpr1
